Organism: Homo sapiens
Source: Enrichr library BioPlex 2017
Set type: proteins that physically interact with the named protein or belong to its complex
Resource: http://bioplex.hms.harvard.edu/

Genes (23):
ARRB1, CAMKV, CLK2, DENND2D, ELAVL2, EPB41L2, INSL6, KLHL2, LUC7L, LUC7L2, NKAPD1, PIP4K2A, PNN, PRPF40A, SARNP, SNIP1, SNRPA1, SRPK1, TMEM184B, U2AF1, U2AF2, VTI1B, WSB2

Gene set: ACIN1
